# ZNF319 (zinc finger protein 319)

Organism: Homo sapiens
Source: ChEA3, Enrichr query co-occurrence library
Content: the 300 genes that most often appear with the factor in gene lists submitted for enrichment analysis

Co-occurring genes (299):
NCOA3, EGR1, PXDN, HHAT, BHLHE40, ITM2C, JUN, LRIG1, TRAF3, SMIM29, DDIT4, DPYSL2, TNRC18, MELTF, CITED2, RNASE12, CTDSP2, TRIM8, HOOK2, IRS2, AURKB, MRTFA, PTP4A3, RARA, ZMIZ1,
CBX4, SMAD7, JUNB, MNT, CELSR1, ID3, DUSP12, PRNP, NCOR2, FOSL2, EFNA2, SRCAP, FEM1C, CDKN1A, PKN1, ZFP36L2, RHOB, PDPK1, KLF13, ARID1A, IRF2BP2, PLEC, NOTCH1, CIC, TXNIP,
SMAD3, BCL9L, ADGRG1, MYH9, DNPEP, CEBPB, DUSP4, DUSP5, MLF2, BCL6, ARID5B, JUND, TTYH3, FOS, TRIB1, ZFHX3, IRF1, POLR1G, KLF6, FASN, ULK1, DLEC1, SOCS3, ENC1, HECA,
FURIN, IRF2BPL, MEF2D, GSE1, FLNB, ETS1, GRN, NFIX, KLF2, SLC43A2, HOOK1, RIPOR1, C1D, MKNK2, DUSP6, PLXNB2, BTG2, EHD1, PHLDA1, PATZ1, PPP1R15A, CEBPA, FADS1, ZYX, DDR2,
PRKCSH, CSRNP1, FOXO3, SOX4, LFNG, MMP15, TINAGL1, ZFP36, TNFAIP3, OSER1, TSC22D1, TLE3, MYC, LPAR1, AHDC1, SGK1, ID2, CXXC5, PLPPR3, MXD4, MIDN, AHNAK, BCL3, PIGU, GADD45A,
KDM6B, GADD45B, FOXP4, TCF7L2, KLF4, KLF10, COL1A1, AGRN, KLF3, FSCN1, MAF, ATXN1, ETV5, SESN2, UNC5B, JUP, ARL4C, RXRA, CDC42EP3, PMEPA1, GDF15, ATF3, MXD1, FBXO32, IGF1R,
NFIL3, JADE2, VEGFA, PCDHB16, PITRM1, CHD6, ZBTB4, FZD2, AGO2, NRIP1, CHST15, CCND1, ETS2, DLGAP4, SERTAD1, NDRG1, LONP1, VIM, NFIA, EFNB2, RNF44, BRD2, HDAC7, ACTN1, CEMIP2,
SPRY2, HDAC4, SERPINB8, PLEKHO2, PRDM1, STAT1, BCL9, HOOK3, ZBTB7A, BCL11A, PLEKHG2, PGAP3, DDOST, ZC3H4, TRIO, WDR81, RERE, MLXIP, SLC7A5, VEZF1, ZFP36L1, ZBTB20, IQSEC1, JAG1, CACNA1A,
SLC2A1, BMF, MAFB, FBRS, TSC22D3, GRINA, CEBPD, NEURL1, PLXNA1, ST3GAL1, SH3PXD2A, RALGDS, THBS1, ETF1, SIPA1L2, FAM43A, PFKFB3, EFHD2, PRR12, BTG1, YPEL2, CIRBP, CXCR4, RNPEPL1, BACH2,
ERRFI1, RHOU, TGIF1, CREB3L2, H6PD, FGFR1, PPP1R9B, TIMP2, SRF, IGFBP4, LMNA, FOSB, ZFPM1, AMOTL2, FLNA, NFKBIA, DBN1, IER5L, PHC2, NAPSA, NFIC, PDLIM7, SEMA4B, SOX13, ANKRD11,
RFX1, EPAS1, PIEZO1, IER5, RUSC2, TNS3, TRIB2, LRP10, MAFF, FANCA, SPRED2, ID1, VSIG2, CUX1, ZNF467, B3GNT2, KHSRP, CREBBP, IRS1, RCC2, ARHGEF17, STAT2, PHF12, ZHX2, ITPKB,
PLXND1, ADM, BCL2L1, LRP4, POLR1B, ZNFX1, CCND2, ANK1, GATD3, USB1, DAB2IP, NFIB, CASZ1, PCNX3, CMIP, BAIAP2, ARHGEF2, CCNG2, VGLL4, KMT2B, DUSP7, SREBF1, CDC42EP4, KLHL24
